# positive regulation of protein metabolic process

Organism: Xenopus laevis
Source: Gene Ontology annotations
Aspect: biological process
Evidence codes: IEA electronic annotation

Any process that activates or increases the frequency, rate or extent of the chemical reactions and pathways involving a protein.

Genes annotated directly: acts upstream of or within, IEA (8):
- abca2.L (ATP binding cassette subfamily A member 2 L homeolog)
- traf7.L (TNF receptor associated factor 7 L homeolog)
- dtl.L (denticleless E3 ubiquitin protein ligase homolog L homeolog)
- trim32.L (tripartite motif containing 32 L homeolog)
- ptk2b.S (protein tyrosine kinase 2 beta S homeolog)
- traf7.S (TNF receptor associated factor 7 S homeolog)
- dtl.S (denticleless E3 ubiquitin protein ligase homolog S homeolog)
- rhbdd1.L (rhomboid domain containing 1 L homeolog)

Further genes annotated to more specific terms (51):
wfs1.L pik3r5.S dhx9.L fzd4.S eif5a2.S rwdd3.L fmr1.S klhl40.S ctnnb1.L foxo1.L rnft1.L dhx29.L topbp1.L dcun1d3.S dcun1d3.L smyd5.L dcun1d2.L ralbp1.S cirbp.S fbxw7.S fkbp1a.L ube2s.S fxr1.L plgrkt.L dcun1d1.L
traf6.L prmt5.S guf1.L mad2l2.S dcun1d2.S limch1.L pcna.S fbxw7.L zcchc4.S tifa.S cirbp.L dazl.L fmr1.L spdyc.L spdyc.S dcun1d1.S fxr1.S rnft2.L rnft2.S traf6.S lin28a.S nlk.2.S pef1.L xiap.L pym1.L
ube2s.L

Identifier: GO:0051247
Synonyms: positive regulation of cellular protein metabolic process; positive regulation of cellular protein metabolism; positive regulation of protein metabolism; up regulation of cellular protein metabolic process; up regulation of protein metabolic process; up-regulation of cellular protein metabolic process
Parent terms: is a positive regulation of macromolecule metabolic process; is a regulation of protein metabolic process
Regulates: positively regulates protein metabolic process
Child terms with annotated genes: positive regulation of protein modification process (27); positive regulation of translation (15); positive regulation of protein catabolic process (11); positive regulation of proteolysis (1); positive regulation of protein maturation (1)
